Organism: Macaca mulatta
Source: Gene Ontology annotations
Aspect: molecular function
Evidence codes: IBA biological aspect of ancestor; IEA electronic annotation

Genes annotated directly (4):
- CHPF (chondroitin polymerizing factor): enables, IEA
- CHSY3 (chondroitin sulfate synthase 3): enables, IBA; IEA
- CHSY1 (chondroitin sulfate synthase 1): enables, IEA; IBA
- CHPF2 (chondroitin polymerizing factor 2): enables, IEA

GO term: N-acetylgalactosaminyl-proteoglycan 3-beta-glucuronosyltransferase activity
Catalysis of the reaction: N-acetyl-beta-D-galactosaminyl-(1,4)-beta-D-glucuronosyl-proteoglycan + UDP-alpha-D-glucuronate = beta-D-glucuronosyl-(1,3)-N-acetyl-beta-D-galactosaminyl-(1,4)-beta-D-glucuronosyl-proteoglycan + UDP.
Identifier: GO:0050510
Synonyms: N-acetylgalactosaminyl-proteoglycan 3-b-glucuronosyltransferase activity
Parent terms: is a glucuronosyltransferase activity
